regulation of filopodium assembly
Danio rerio, Gene Ontology annotations

Any process that modulates the frequency, rate or extent of the assembly of a filopodium, a thin, stiff protrusion extended by the leading edge of a motile cell such as a crawling fibroblast or amoeba, or an axonal growth cone.

Identifier: GO:0051489
Synonyms: regulation of filopodia biosynthesis; regulation of filopodia formation; regulation of filopodium formation
Parent terms: is a regulation of plasma membrane bounded cell projection assembly
Regulates: regulates filopodium assembly
Child terms with annotated genes: positive regulation of filopodium assembly (6)
Aspect: biological process
Evidence codes: IBA biological aspect of ancestor; ISS sequence or structural similarity

Genes annotated directly (1):
- abitram (actin binding transcription modulator): involved in, ISS; IBA

Further genes annotated to more specific terms (6):
- selenow2b (selenoprotein W, 2b)
- nrp1a (neuropilin 1a)
- palm1a (paralemmin 1a)
- palm1b (paralemmin 1b)
- ripor2 (RHO family interacting cell polarization regulator 2)
- dock11 (dedicator of cytokinesis 11)
